Organism: Bos taurus
Source: Gene Ontology annotations
Aspect: biological process
Evidence codes: IEA electronic annotation

Genes annotated directly (2):
- CALHM1 (calcium homeostasis modulator 1): involved in, IEA
- RGS21 (regulator of G protein signaling 21): involved in, IEA

Further genes annotated to more specific terms (26):
RTP1, T2R12, T2R10C, TAS2R60, A0A3Q1ML22, BOTA-T2R10B, RTP2, TAS2R38, A0A3Q1LRA2, T2R65A, TAS2R4, LOC782957, PIGR, TAS2R46, TAS2R10, LPO, TAS2R1, TAS2R42, GNAT2, TAS2R16, TAS2R8, RTP3, TAS2R39, PIP, CA6,
TAS2R7

GO term: sensory perception of bitter taste
The series of events required to receive a bitter taste stimulus, convert it to a molecular signal, and recognize and characterize the signal. This is a neurological process.
Identifier: GO:0050913
Synonyms: bitter taste perception
Parent terms: is a sensory perception of taste
Child terms with annotated genes: detection of chemical stimulus involved in sensory perception of bitter taste (26)
